Organism: Homo sapiens
Source: miEAA, NPInter mature

microRNAs (31):
- hsa-miR-367-3p
- hsa-miR-26b-3p
- hsa-miR-625-3p
- hsa-miR-1297
- hsa-miR-340-3p
- hsa-miR-302a-3p
- hsa-miR-374a-3p
- hsa-miR-218-1-3p
- hsa-miR-411-3p
- hsa-miR-942-5p
- hsa-miR-556-3p
- hsa-miR-2117
- hsa-miR-30c-1-3p
- hsa-miR-30b-3p
- hsa-miR-379-3p
- hsa-miR-135a-5p
- hsa-miR-744-3p
- hsa-miR-26a-2-3p
- hsa-miR-135b-3p
- hsa-miR-4289
- hsa-miR-380-3p
- hsa-miR-636
- hsa-miR-30e-3p
- hsa-miR-30a-3p
- hsa-miR-30d-3p
- hsa-miR-140-3p
- hsa-miR-548k
- hsa-miR-1911-3p
- hsa-miR-431-3p
- hsa-miR-581
- hsa-miR-579-3p

microRNA set: CDC42EP3
